Organism: Mus musculus
Source: Rat Genome Database disease ontology annotations
Evidence codes: IDA direct assay; IEP expression pattern; IMP mutant phenotype; ISO sequence orthology

Genes annotated directly (52):
- Abo (ABO, alpha 1-3-N-acetylgalactosaminyltransferase and alpha 1-3-galactosyltransferase): ISO PMID:3289150
- Adipoq (adiponectin, C1Q and collagen domain containing): severity, ISO PMID:21258011
- Apoa4 (apolipoprotein A-IV): ISO PMID:19379511
- Ccl8 (C-C motif chemokine ligand 8): IEP PMID:19571824
- Ccr1 (C-C motif chemokine receptor 1): severity, IMP PMID:17641205
- Ccr5 (C-C motif chemokine receptor 5): IEP PMID:19571824
- Cd40 (CD40 antigen): treatment, IDA PMID:18981161
- Cd40lg (CD40 ligand): IMP PMID:12970789
- Ctla4 (cytotoxic T-lymphocyte-associated protein 4): ISO from CTD PMID:14642129 | treatment, IDA PMID:7515723
- Cx3cr1 (C-X3-C motif chemokine receptor 1): severity, ISO PMID:17264819
- Cxcl10 (C-X-C motif chemokine ligand 10): IEP PMID:19218194
- Cxcl11 (chemokine (C-X-C motif) ligand 11): IEP PMID:19218194
- Cxcl9 (C-X-C motif chemokine ligand 9): IEP PMID:19218194
- Cxcr3 (C-X-C motif chemokine receptor 3): IMP PMID:19218194
- F3 (coagulation factor III, tissue factor): treatment, ISO PMID:20037809
- Fas (Fas cell surface death receptor): ISO PMID:9404931
- Fasl (Fas ligand): ISO PMID:10452880; ISO PMID:9404931
- Fcgr4 (Fc receptor, IgG, low affinity IV): ISO PMID:20400988
- Foxp3 (forkhead box P3): treatment, ISO PMID:22344929
- Gstm1 (glutathione S-transferase, mu 1): susceptibility, ISO PMID:20672371
- Hgf (hepatocyte growth factor): treatment, ISO PMID:11390418
- Hspa1a (heat shock protein family A (Hsp70) member 1A): severity, ISO PMID:18580475
- Hspa1b (heat shock protein family A (Hsp70) member 1B): severity, ISO PMID:18580475
- Hspa8 (heat shock protein family A (Hsp70) member 8): ISO PMID:9557158
- Icam1 (intercellular adhesion molecule 1): IEP PMID:10051478
- Ifng (interferon gamma): ISO from CTD PMID:22077062 | susceptibility, ISO PMID:16409297; ISO PMID:19747638
- Il10 (interleukin 10): ISO from CTD; ISO PMID:16928315; ISO PMID:23645090; 1 more | disease progression, ISO PMID:19409109 | severity, ISO PMID:9808588 | susceptibility, ISO from OMIM | treatment, ISO PMID:25034146
- Il10rb (interleukin 10 receptor, beta): disease progression, ISO PMID:19409109
- Il17a (interleukin 17A): ISO from CTD PMID:22077062
- Il1a (interleukin 1 alpha): ISO PMID:23645090
- Il1rn (interleukin 1 receptor antagonist): ISO PMID:8049450
- Il2 (interleukin 2): ISO PMID:21734238; ISO PMID:8704686
- Il21r (interleukin 21 receptor): IMP PMID:21596854
- Itga2 (integrin alpha 2): treatment, IDA PMID:11489992
- Jak3 (Janus kinase 3): treatment, IMP PMID:12010825; ISO PMID:11781254
- Lst1 (leukocyte specific transcript 1): ISO PMID:9808588
- Mir146 (microRNA 146): ameliorates, IMP PMID:28853768
- Mki67 (antigen identified by monoclonal antibody Ki 67): ISO PMID:21440078
- Mthfr (methylenetetrahydrofolate reductase): ISO from CTD PMID:16518429 | treatment, ISO PMID:19005482
- Nod2 (nucleotide-binding oligomerization domain containing 2): severity, ISO PMID:15090455
- Nr3c1 (nuclear receptor subfamily 3, group C, member 1): treatment, ISO PMID:25843653
- Pdgfb (platelet derived growth factor subunit B): ISO PMID:21211989
- Pik3cg (phosphatidylinositol-4,5-bisphosphate 3-kinase catalytic subunit gamma): IMP PMID:21402770
- Ptpn22 (protein tyrosine phosphatase, non-receptor type 22 (lymphoid)): susceptibility, ISO PMID:23025987
- Sell (selectin, lymphocyte): ISO PMID:21635226
- Serpine1 (serine (or cysteine) peptidase inhibitor, clade E, member 1): treatment, IMP PMID:26414805
- Tfpi (tissue factor pathway inhibitor): treatment, ISO PMID:20037809
- Tnfrsf8 (tumor necrosis factor receptor superfamily, member 8): ISO from CTD PMID:15322151
- Tnfsf8 (tumor necrosis factor (ligand) superfamily, member 8): ISO from CTD PMID:15322151
- Trp53 (transformation related protein 53): ISO PMID:16393253
- Ugt2b1 (UDP glucuronosyltransferase 2 family, polypeptide B1): ISO from CTD PMID:19935662
- Vegfa (vascular endothelial growth factor A): ISO PMID:25759146

Shown not to apply (1):
- Il10 : no association, ISO PMID:20195716

Disease: graft-versus-host disease
An immune system disease that is characterized by recognition by mature donor T cells, that contaminate the allogeneic bone marrow, of the recipient's tissue as foreign, causing a severe inflammatory disease characterized by rashes, diarrhea, and liver disease, and that has material basis in an associated with variation in the interleukin-10 gene (IL10) on chromosome 1q32.
Identifier: DOID:0081267
Synonyms: Graft-Versus-Host Diseases; Graft vs Host Disease; Graft-vs-Host Diseases; GVHD; GVHDS; Homologous Wasting Disease
Parent terms: is a immune system disease
